GO term: vitellogenin receptor activity
Species: Drosophila melanogaster
Database: Gene Ontology annotations
Description: Receiving vitellogenin, and delivering vitellogenin into the cell via endocytosis.
Identifier: GO:0008196
Parent terms: is a cargo receptor activity
Aspect: molecular function
Evidence codes: ISS sequence or structural similarity

Genes annotated directly (1):
- yl (yolkless): enables, ISS PMID:7878005
